Organism: Mus musculus
Source: MSigDB 2026.2.Mm, GO biological process

Members (34):
Alox8, Atoh1, Bmp4, Cops3, Cyp27b1, Dsg1a, Dsg1b, Dsg1c, Dsp, Elapor2, Etv4, Foxc1, Kdf1, Krt10, Krt14, Krt2, Macroh2a1, Macroh2a2, Med1, Ncoa3, Notch1, Numa1, Ovol2, Pkp1, Ppard,
Prkch, Ptch1, Ptch2, Sfn, Sfrp4, Sprr5, Sult2b1, Tmem79, Vdr

Gene set: GOBP_POSITIVE_REGULATION_OF_EPIDERMIS_DEVELOPMENT
positive regulation of epidermis development
Exact source: GO:0045684
